Curated Gene Ontology annotations of one organism
Evidence codes: ISS sequence or structural similarity

apical part of cell (cellular component, GO:0045177)
- N300_05396 (Alpha-1,4 glucan phosphorylase): located in, ISS (part of retinal ganglion cell)
- N300_01190 (Orexin receptor type 2): located in, ISS (part of proventriculus; part of mesentery of jejunum; part of ileal epithelium; part of caecum epithelium; part of nerve fiber)

axon (cellular component, GO:0030424)
- N300_11926 (Neuronal acetylcholine receptor subunit alpha-7): located in, ISS (part of midbrain; part of diencephalic nucleus; part of neuropil)

bicellular tight junction (cellular component, GO:0005923)
- N300_01965 (Alpha-actinin-1): located in, ISS

cell body (cellular component, GO:0044297)
- N300_15813 (Actin, gamma-enteric smooth muscle): located in, ISS (part of mesenchymal stem cell)
- N300_07507 (Actin, aortic smooth muscle): located in, ISS (part of mesenchymal stem cell)

cell leading edge (cellular component, GO:0031252)
- N300_01965: located in, ISS
- N300_03706 (Cysteine and glycine-rich protein 1): located in, ISS

cytoplasm (cellular component, GO:0005737)
- N300_01982 (Eukaryotic translation initiation factor 2 subunit 1): located in, ISS
- N300_04824 (High mobility group protein B2): located in, ISS
- N300_15813: located in, ISS (part of mesenchymal stem cell)
- N300_06483 (Tyrosine 3-monooxygenase): located in, ISS (part of adrenal medulla)
- N300_03706: located in, ISS
- N300_15851 (Histidine kinase/HSP90-like ATPase domain-containing protein): located in, ISS
- N300_11926: located in, ISS (part of midbrain; part of diencephalic nucleus; part of neuropil)
- N300_13153 (superoxide dismutase): located in, ISS (part of pigmented layer of retina; part of outer plexiform layer of retina; part of retinal ganglion cell; part of camera-type eye photoreceptor cell)
- N300_01360 (Aquaporin-5): located in, ISS (part of crypt of Lieberkuhn of jejunum)
- N300_11000 (Glucocorticoid receptor): located in, ISS
- N300_07507: located in, ISS (part of mesenchymal stem cell)
- N300_05170 (Eukaryotic translation initiation factor 4E): located in, ISS

cytoskeleton (cellular component, GO:0005856)
- N300_09809 (Actin, cytoplasmic 1): located in, ISS

dendrite (cellular component, GO:0030425)
- N300_11926: located in, ISS (part of midbrain; part of diencephalic nucleus; part of neuropil)

dense body (cellular component, GO:0097433)
- N300_09809: located in, ISS
- N300_01965: located in, ISS
- N300_10078 (Desmin): located in, ISS

extracellular region (cellular component, GO:0005576)
- N300_04824: located in, ISS
- N300_06275 (Ribosome receptor lysine/proline rich domain-containing protein): located in, ISS
- N300_03588 (Thyroglobulin type-1 domain-containing protein): located in, ISS
- N300_13543 (Growth/differentiation factor 8): located in, ISS

filopodium (cellular component, GO:0030175)
- N300_15813: located in, ISS (part of mesenchymal stem cell)
- N300_07507: located in, ISS (part of mesenchymal stem cell)

focal adhesion (cellular component, GO:0005925)
- N300_09809: located in, ISS
- N300_01965: located in, ISS
- N300_03706: located in, ISS

inner dense plaque of desmosome (cellular component, GO:0090637)
- N300_01965: located in, ISS

intermediate filament (cellular component, GO:0005882)
- N300_10078: located in, ISS

lamellipodium (cellular component, GO:0030027)
- N300_15813: located in, ISS (part of mesenchymal stem cell)
- N300_01965: located in, ISS
- N300_07507: located in, ISS (part of mesenchymal stem cell)

lateral plasma membrane (cellular component, GO:0016328)
- N300_01965: located in, ISS

membrane (cellular component, GO:0016020)
- N300_10015 (Guanine nucleotide-binding protein G(T) subunit alpha-1): located in, ISS (part of pinealocyte; part of pineal body)

myosin filament (cellular component, GO:0032982)
- N300_15813: located in, ISS

nucleus (cellular component, GO:0005634)
- N300_11443 (Prospero domain-containing protein): located in, ISS
- N300_04824: located in, ISS
- N300_05888 (Ski oncogene): located in, ISS
- N300_15851: located in, ISS
- N300_06634 (Actin-related protein 6): located in, ISS
- N300_12655 (c-SKI SMAD4-binding domain-containing protein): located in, ISS
- N300_11000: located in, ISS
- N300_09654 (Estrogen receptor): located in, ISS (part of left ovary; part of germinal epithelium of ovary; part of primordial ovarian follicle; part of granulosa cell layer; part of right ovary)
- N300_10819 (Nuclear respiratory factor 1 NLS/DNA-binding dimerisation domain-containing protein): located in, ISS

outer dense plaque of desmosome (cellular component, GO:0090636)
- N300_01965: located in, ISS

perikaryon (cellular component, GO:0043204)
- N300_11926: located in, ISS (part of midbrain; part of diencephalic nucleus; part of neuropil)

perinuclear region of cytoplasm (cellular component, GO:0048471)
- N300_06275: located in, ISS
- N300_05396: located in, ISS (part of inner nuclear layer of retina)
- N300_01190: located in, ISS (part of proventriculus; part of mesentery of jejunum; part of ileal epithelium; part of caecum epithelium; part of nerve fiber)
- N300_05170: located in, ISS

photoreceptor outer segment (cellular component, GO:0001750)
- N300_04410 (Rhodopsin): located in, ISS (part of retina)

plasma membrane (cellular component, GO:0005886)
- N300_09809: located in, ISS
- N300_07108 (G-protein coupled receptors family 1 profile domain-containing protein): located in, ISS
- N300_09865 (Actin, cytoplasmic type 5): located in, ISS

sarcolemma (cellular component, GO:0042383)
- N300_01965: located in, ISS

secretory granule (cellular component, GO:0030141)
- N300_06275: located in, ISS

smooth muscle dense body (cellular component, GO:0030486)
- N300_01965: located in, ISS

stress fiber (cellular component, GO:0001725)
- N300_01965: located in, ISS
- N300_03706: located in, ISS

terminal web (cellular component, GO:1990357)
- N300_01965: located in, ISS

transcription regulator complex (cellular component, GO:0005667)
- N300_05888: part of, ISS
- N300_12655: part of, ISS

zonula adherens (cellular component, GO:0005915)
- N300_01965: located in, ISS

DNA binding, bending (molecular function, GO:0008301)
- N300_04824: enables, ISS
- N300_09913 (High mobility group protein B3): enables, ISS
- N300_09464 (HMG box domain-containing protein): enables, ISS

DNA-binding transcription factor binding (molecular function, GO:0140297)
- N300_05888: enables, ISS
- N300_12655: enables, ISS
- N300_05170: enables, ISS

G protein-coupled receptor activity (molecular function, GO:0004930)
- N300_07108: enables, ISS

RNA polymerase II cis-regulatory region sequence-specific DNA binding (molecular function, GO:0000978)
- N300_10819: enables, ISS

all-trans-retinyl-ester hydrolase, 11-cis retinol forming activity (molecular function, GO:0052885)
- N300_00662 (Retinoid isomerohydrolase): enables, ISS

alpha-actinin binding (molecular function, GO:0051393)
- N300_01965: enables, ISS

aralkylamine N-acetyltransferase activity (molecular function, GO:0004059)
- N300_12798 (Serotonin N-acetyltransferase): enables, ISS (occurs in pineal body)

bubble DNA binding (molecular function, GO:0000405)
- N300_09464: enables, ISS

calcium ion binding (molecular function, GO:0005509)
- N300_09995 (Troponin C, slow skeletal and cardiac muscles): enables, ISS

carbon monoxide binding (molecular function, GO:0070025)
- N300_13153: enables, ISS

choline O-acetyltransferase activity (molecular function, GO:0004102)
- N300_12437 (Choline O-acetyltransferase): enables, ISS

enzyme binding (molecular function, GO:0019899)
- N300_05170: enables, ISS

eukaryotic initiation factor 4G binding (molecular function, GO:0031370)
- N300_05170: enables, ISS

four-way junction DNA binding (molecular function, GO:0000400)
- N300_04824: enables, ISS
- N300_09913: enables, ISS
- N300_09464: enables, ISS

nuclear estrogen receptor activity (molecular function, GO:0030284)
- N300_09654: enables, ISS

oxygen binding (molecular function, GO:0019825)
- N300_13153: enables, ISS

peptide hormone binding (molecular function, GO:0017046)
- N300_07108: enables, ISS

phosphatidylinositol-4,5-bisphosphate phospholipase C activity (molecular function, GO:0004435)
- N300_06361 (Phosphoinositide phospholipase C): enables, ISS

protein domain specific binding (molecular function, GO:0019904)
- N300_05888: enables, ISS
- N300_12655: enables, ISS

protein homodimerization activity (molecular function, GO:0042803)
- N300_04410: enables, ISS
- N300_05888: enables, ISS
- N300_01965: enables, ISS
- N300_12655: enables, ISS
- N300_10819: enables, ISS

sequence-specific DNA binding (molecular function, GO:0043565)
- N300_05888: enables, ISS
- N300_12655: enables, ISS

supercoiled DNA binding (molecular function, GO:0097100)
- N300_09464: enables, ISS

transcription corepressor activity (molecular function, GO:0003714)
- N300_15936 (Histone deacetylase 3): enables, ISS

transmembrane signaling receptor activity (molecular function, GO:0004888)
- N300_07108: enables, ISS

tyrosine 3-monooxygenase activity (molecular function, GO:0004511)
- N300_06483: enables, ISS

vinculin binding (molecular function, GO:0017166)
- N300_01965: enables, ISS

voltage-gated monoatomic ion channel activity (molecular function, GO:0005244)
- N300_09241 (Tyrosine-protein kinase receptor): enables, ISS

zinc ion binding (molecular function, GO:0008270)
- N300_11613 (Metallothionein): enables, ISS

DNA geometric change (biological process, GO:0032392)
- N300_04824: involved in, ISS
- N300_09913: involved in, ISS
- N300_09464: involved in, ISS

absorption of visible light (biological process, GO:0016038)
- N300_03760 (Rhodopsin): involved in, ISS

activation of GTPase activity (biological process, GO:0090630)
- N300_03273 (Syndecan): involved in, ISS

atrioventricular valve formation (biological process, GO:0003190)
- N300_08792 (Olfactomedin-like domain-containing protein): involved in, ISS

calcium-mediated signaling (biological process, GO:0019722)
- N300_07108: involved in, ISS

cardiac epithelial to mesenchymal transition (biological process, GO:0060317)
- N300_08792: involved in, ISS

chondrocyte development (biological process, GO:0002063)
- N300_05175 (receptor protein serine/threonine kinase): involved in, ISS

courtship behavior (biological process, GO:0007619)
- N300_06483: involved in, ISS

defense response to Gram-negative bacterium (biological process, GO:0050829)
- N300_04824: involved in, ISS

defense response to Gram-positive bacterium (biological process, GO:0050830)
- N300_04824: involved in, ISS

endochondral bone morphogenesis (biological process, GO:0060350)
- N300_05175: involved in, ISS
- N300_06684 (Bone morphogenetic protein receptor type-2): involved in, ISS

epithelial to mesenchymal transition involved in endocardial cushion formation (biological process, GO:0003198)
- N300_06275: involved in, ISS

grooming behavior (biological process, GO:0007625)
- N300_06483: involved in, ISS

inflammatory response to antigenic stimulus (biological process, GO:0002437)
- N300_04824: involved in, ISS

light absorption (biological process, GO:0016037)
- N300_04410: involved in, ISS
- N300_03760: involved in, ISS

mRNA stabilization (biological process, GO:0048255)
- N300_09652 (Glucagon / GIP / secretin / VIP family domain-containing protein): involved in, ISS

mesenchyme migration (biological process, GO:0090131)
- N300_15813: involved in, ISS
- N300_07507: involved in, ISS

muscle cell proliferation (biological process, GO:0033002)
- N300_13543: involved in, ISS

negative regulation of DNA-templated transcription (biological process, GO:0045892)
- N300_12655: involved in, ISS

negative regulation of appetite (biological process, GO:0032099)
- N300_10101 (Glucagon / GIP / secretin / VIP family domain-containing protein): involved in, ISS

negative regulation of chondrocyte proliferation (biological process, GO:1902731)
- N300_05175: involved in, ISS

negative regulation of gene expression (biological process, GO:0010629)
- N300_00466 (Hepatocyte growth factor): involved in, ISS (occurs in skeletal muscle satellite cell); involved in, ISS
- N300_08792: involved in, ISS

negative regulation of myoblast proliferation (biological process, GO:2000818)
- N300_13543: involved in, ISS

negative regulation of satellite cell differentiation (biological process, GO:1902725)
- N300_00466: involved in, ISS
- N300_03273: involved in, ISS
- N300_13543: involved in, ISS

negative regulation of skeletal muscle satellite cell proliferation (biological process, GO:1902723)
- N300_03273: involved in, ISS
- N300_13543: involved in, ISS

positive regulation of cartilage development (biological process, GO:0061036)
- N300_05175: involved in, ISS
- N300_06684: involved in, ISS

positive regulation of epithelial to mesenchymal transition (biological process, GO:0010718)
- N300_08792: involved in, ISS

positive regulation of gene expression (biological process, GO:0010628)
- N300_00466: involved in, ISS (occurs in skeletal muscle satellite cell); involved in, ISS
- N300_15813: involved in, ISS (has input UniProtKB:E1C3A6)
- N300_07507: involved in, ISS (has input UniProtKB:E1C3A6)
- N300_09654: involved in, ISS
- N300_08792: involved in, ISS

positive regulation of protein localization to plasma membrane (biological process, GO:1903078)
- N300_03273: involved in, ISS

positive regulation of protein phosphorylation (biological process, GO:0001934)
- N300_00466: involved in, ISS (occurs in skeletal muscle satellite cell)

positive regulation of protein tyrosine kinase activity (biological process, GO:0061098)
- N300_03273: involved in, ISS

positive regulation of skeletal muscle satellite cell proliferation (biological process, GO:1902724)
- N300_00466: involved in, ISS

prolactin secretion (biological process, GO:0070459)
- N300_09652: involved in, ISS

protein homotrimerization (biological process, GO:0070207)
- N300_04410: involved in, ISS

protein sumoylation (biological process, GO:0016925)
- N300_06682 (Small ubiquitin-related modifier): involved in, ISS

proteoglycan biosynthetic process (biological process, GO:0030166)
- N300_05175: involved in, ISS
- N300_06684: involved in, ISS

regulation of dendrite extension (biological process, GO:1903859)
- N300_09241: involved in, ISS

regulation of protein localization to plasma membrane (biological process, GO:1903076)
- N300_03273: involved in, ISS

response to antibiotic (biological process, GO:0046677)
- N300_15851: involved in, ISS

response to cold (biological process, GO:0009409)
- N300_15851: involved in, ISS
- N300_01657 (Heat shock 70 kDa protein): involved in, ISS
- N300_06727 (60 kDa heat shock protein, mitochondrial): involved in, ISS

response to dexamethasone (biological process, GO:0071548)
- N300_06059 (Solute carrier family 2, facilitated glucose transporter member 1): involved in, ISS (occurs in myoblast)

response to growth hormone (biological process, GO:0060416)
- N300_12437: involved in, ISS (occurs in cholinergic neuron; occurs in spinal cord)
- N300_06483: involved in, ISS (occurs in brain)

response to heat (biological process, GO:0009408)
- N300_15851: involved in, ISS
- N300_11000: involved in, ISS
- N300_01657: involved in, ISS

response to insulin (biological process, GO:0032868)
- N300_06059: involved in, ISS (occurs in myoblast)

response to light stimulus (biological process, GO:0009416)
- N300_10015: involved in, ISS (part of pinealocyte; part of pineal body)

response to lipopolysaccharide (biological process, GO:0032496)
- N300_04824: involved in, ISS
- N300_11613: involved in, ISS

sarcomere organization (biological process, GO:0045214)
- N300_01965: involved in, ISS (occurs in skeletal muscle myoblast)

skeletal muscle fiber development (biological process, GO:0048741)
- N300_01965: involved in, ISS (occurs in skeletal muscle myoblast)

skeletal muscle satellite cell migration (biological process, GO:1902766)
- N300_03273: involved in, ISS
- N300_10471 (Rho-related GTP-binding protein RhoC): involved in, ISS

social behavior (biological process, GO:0035176)
- N300_06483: involved in, ISS

vocalization behavior (biological process, GO:0071625)
- N300_06483: involved in, ISS

wound healing, spreading of cells (biological process, GO:0044319)
- N300_03273: involved in, ISS
- N300_10471: involved in, ISS

Organism: Calypte anna
